GO term: cellular response to progesterone stimulus
Species: Mus musculus
Database: Gene Ontology annotations
Description: Any process that results in a change in state or activity of a cell (in terms of movement, secretion, enzyme production, gene expression, etc.) as a result of a progesterone stimulus.
Identifier: GO:0071393
Parent terms: is a response to progesterone; is a cellular response to steroid hormone stimulus; is a cellular response to ketone
Aspect: biological process
Evidence codes: IDA direct assay; IEA electronic annotation; IMP mutant phenotype; ISO sequence orthology

Genes annotated directly (5):
- Sox10 (SRY (sex determining region Y)-box 10): involved in, IEA
- Vps54 (VPS54 GARP complex subunit): involved in, IMP PMID:22486171
- Src (src proto-oncogene, non-receptor tyrosine kinase): involved in, ISO
- Acod1 (aconitate decarboxylase 1): involved in, IDA PMID:14500577
- Trerf1 (transcriptional regulating factor 1): involved in, ISO
